Organism: Sus scrofa
Source: Gene Ontology annotations
Aspect: molecular function
Further genes annotated only to more specific terms: 2174
Evidence codes: IEA electronic annotation

Genes annotated directly (3):
- JMJD4 (jumonji domain containing 4): enables, IEA
- PDIA4 (protein disulfide isomerase family A member 4): enables, IEA
- OGA (O-GlcNAcase): enables, IEA

GO term: catalytic activity, acting on a protein
Catalytic activity that acts to modify a protein.
Identifier: GO:0140096
Parent terms: is a catalytic activity
Child terms with annotated genes: peptidyltransferase activity (1); peptidyl-prolyl cis-trans isomerase activity (39); protein disulfide isomerase activity (17); protein-glutamine gamma-glutamyltransferase activity (8); ADP-ribosylarginine-[protein] hydrolase activity (2); arginyl-tRNA--protein transferase activity (1); biotin--[biotin carboxyl-carrier protein] ligase activity (1); dihydrolipoyllysine-residue succinyltransferase activity (1); dolichyl-phosphate-mannose-protein mannosyltransferase activity (7); holocytochrome-c synthase activity (1); peptidylamidoglycolate lyase activity (1); polypeptide N-acetylgalactosaminyltransferase activity (19); protein kinase activity (528); protein-lysine 6-oxidase activity (5); phosphoprotein phosphatase activity (165); dihydrolipoyllysine-residue acetyltransferase activity (2); tubulin-tyrosine ligase activity (1); peptide-methionine (S)-S-oxide reductase activity (1); peptidase activity (578); protein methyltransferase activity (97); protein prenyltransferase activity (5); palmitoyl-(protein) hydrolase activity (14); procollagen-lysine 5-dioxygenase activity (3); protein-tyrosine sulfotransferase activity (3); microtubule severing ATPase activity (7); ubiquitin-like modifier activating enzyme activity (11); protein-disulfide reductase activity (35); glutaminyl-peptide cyclotransferase activity (2); peptidyl-lysine N6-myristoyltransferase activity (2); deoxyhypusine monooxygenase activity (1); protein-cysteine S-acyltransferase activity (29); protein-phosphatidylethanolamide deconjugating activity (4); ubiquitin-like protein transferase activity (424); protein xylosyltransferase activity (2); peptidyl-proline dioxygenase activity (12); protein lysine deacetylase activity (21); peptide-methionine (R)-S-oxide reductase activity (3); lipoyl(octanoyl) transferase activity (1); procollagen glucosyltransferase activity (1); peptidyl-cysteine S-nitrosylase activity (3); protein-malonyllysine demalonylase activity (1); peptidyl-histidine dioxygenase activity (3); [protein]-asparagine 3-dioxygenase activity (1); protein deglycase activity (1); protein adenylylhydrolase activity (1); peptide-O-fucosyltransferase activity (4); protein-glucosylgalactosylhydroxylysine glucosidase activity (1); procollagen galactosyltransferase activity (2); protein-glutamine glutaminase activity (1); protein methylesterase activity (1); microtubule plus end polymerase activity (1); peptidyl-aspartic acid 3-dioxygenase activity (2); protein-glycine ligase activity (3); protein-glutamic acid ligase activity (9); protein-N-terminal glutamine amidohydrolase activity (2); peptidyl-lysine 5-dioxygenase activity (1); protein O-acetylglucosaminyltransferase activity (3); protein-ribulosamine 3-kinase activity (2); protein-fructosamine 3-kinase activity (1); [protein]-3-O-(N-acetyl-D-glucosaminyl)-L-serine/L-threonine O-N-acetyl-alpha-D-glucosaminase activity (1)
